# Regulatory T (Treg) cell, Undefined, Melanoma

Organism: Homo sapiens
Source: CellMarker 2.0
Tissue: Undefined
Condition: Melanoma

Marker genes (1):
- FOXP3 (forkhead box P3): experiment (PMID 33033253, 35108529)

Papers: A gene expression signature of TREM2 hi macrophages and γδ T cells predicts immunotherapy response. Nature communications 2020 (PMID 33033253) | PD-1 blockade therapy promotes infiltration of tumor-attacking exhausted T cell clonotypes. Cell reports 2022 (PMID 35108529)
